ventral neurectoderm
Drosophila melanogaster, FlyBase phenotype annotations (phenotypic class, or the anatomical structure affected)

Genes whose perturbation gives this phenotype (3):
- sog (short gastrulation): sog<Y506> PMID:10393112
- mira (miranda): mira<AB78> PMID:9888987
- brk (brinker): brk<M68> PMID:10393112
